Organism: Homo sapiens
Source: GenCC gene-disease validity submissions

Genes (1):
- TNNT3 (troponin T3, fast skeletal type): moderate (autosomal dominant, Ambry Genetics); strong (autosomal dominant, PanelApp Australia) PMID:12865991 PMID:17194691

Disease: arthrogryposis, distal, type 2B2
Identifier: MONDO:0032750
